ZNF532 (zinc finger protein 532)
Homo sapiens, ChIP-Atlas target genes

Method: ChIP-seq peaks within 5 kb of the transcription start site, averaged over public experiments; at most 1,000 genes are listed

Genes ranked by mean peak score (414):
WASF1, CDC40, WDR74, MTRNR2L1, PHF5A, ACO2, RIOK2, TAF6, CNPY4, RPL32, OSTC, S1PR4, DUX4, RNF187, PTPN6, C12orf57, TMEM107, POLDIP3, CDCA7, FRG2C, H4C11, TMED1, GTPBP6, DNAJB4, H4C5,
NPAS4, GDF11, DRC9, H1-2, H2BC5, H1-4, BEGAIN, SIRT4, PTBP1, ZC3H10, RPL41, DTNB, MUS81, CFL1, RPL35A, RCC1, DBT, NUP205, TBCK, AIMP1, NDST1, FABP6, FRG2, H2BC4, H2AC6,
POU2F3, H4C8, AKAP1, NFKBIL1, DDX39B, ATP6V1G2, H1-3, WDR36, ARID5B, GCLM, BLCAP, GSTA4, P2RY12, COXFA4, UBC, H4C6, SCAMP3, RPS11, RPL13A, CDIP1, HOXB8, HOXB7, H2AZ1, DNAJB14, H3C13,
H2BC18, P2RY14, SCRIB, H2BC8, H2AC8, H2BC11, H2AC11, H2BC12, H2AC12, H2AC16, H1-5, UBE2S, GPR20, NAT10, ZFYVE27, DYNLT4, BTBD19, MTMR3, BAG6, APOM, SUMF2, H4C12, PROSER1, NHLRC3, PHF23,
CNPY3, MSH4, H3C15, H3C14, H2AC19, H2AC18, SPHK2, RPL18, PNO1, SACK1E, NRDE2, EZR, TTI2, H4C2, H4C1, PEX39, GOLGA6D, ARID4A, RBBP5, RPL7, RDH10, H4C3, H1-6, SNAPC5, TTYH2,
PINK1, TEX19, SMIM29, MPDU1, LOC100996842, CD68, ZRANB2, DVL2, ANKK1, PDE4A, OSGEP, APEX1, VPS52, RPS18, B3GALT4, SYCE2, VPS29, RAD9B, HTR5A, VRK2, SLC3A2, EGR1, PPP6R3, TUBB, LOC102724652,
CRYAA, CCN1, H1-10, H3C6, SMARCA2, RANBP2, IRF1, HOXA9, H4C4, H2BC6, CD79A, RPS2, NDUFB10, VEZF1, RC3H2, RRP1B, HSF2BP, TARBP2, MAP3K12, PSMG1, H4C16, H2AJ, RPF1, C19orf48P, ELF5,
SYNGR4, RPL10, RFC1, RPL6, HBQ1, HBA1, RPL17-C18orf32, RPL17, C18orf32, KRABD2, EPB41, GORAB, WBP1L, NRAS, CIMAP1D, ESPN, THAP5, DNAJB9, H2BC15, H2AC15, SEC61B, GOSR2, ALG2, FARSB, CHD2,
H4C9, COPB1, POLR3F, DZANK1, EXOSC5, BCKDHA, SYNRG, NHLRC1, PLRG1, KLC1, ATP5MG, TBX10, NEK3, RNF225, ZNF331, SFT2D2, NCAPD2, MRPL51, SNRPN, SNAPIN, NEFH, ZNF576, NINJ2, MFF, IRGQ,
H3C2, GET4, ABCA7, CCDC97, IQSEC3, ATAT1, AKAP8, CASZ1, STX10, IER2, ZZZ3, DCTN1, GAPDH, GABARAP, RAD23A, CUL7, NDUFAF5, ESF1, YPEL4, TAF1D, NR1D1, BKGD, TRIM56, ELMOD2, CEP295,
ACAD9, RHBDD1, PFN3, SRSF7, ZCCHC7, KHSRP, COPS6, ZBTB38, NAA80, MTF2, HYAL3, HYAL1, PDE4B, COX16, RAMAC, POLG2, H3C8, H2BC10, RPL27, TBC1D15, CNTLN, UNK, H2BC21, H2AC21, H2AC20,
EXO5, SETD5, RPS29, LIMD1, RPL13, RPL11, CPQ, SLAMF1, OSGIN1, H4C13, H3C11, H3-3B, SUPV3L1, RPL15, RHOH, NKIRAS1, UNG, STAP2, MPND, KLHL20, HORMAD2, ALKBH2, FBXW9, NEUROG1, HMGA1,
CAP1, TACSTD2, PPIA, PARP2, CELSR3, POU2F1, TOMM40, NR4A1, MRPS18B, H4C15, H4C14, ZBTB9, SOCS1, RPLP2, ATF4, SECISBP2, PJA1, TXLNA, SCOC, GCFC2, DYRK1B, YTHDC1, FOXRED2, RPS28, NDUFA7,
NAPEPLD, LAMP1, DNAJC9, WWTR1, NAXD, HEXB, H3C10, H2BC14, H2AC14, EIF5A2, CHAC1, SLC60A2, LMLN, UPB1, TBC1D32, NFIB, H3C7, H2BC9, DIP2C-AS1, KDM4C, CD70, SNF8, RCCD1, RANBP3, TMSB4X,
MAST4, CNOT1, SLC35B2, MYL6, TMEM185B, GPR26, ZBTB37, KLHDC7A, TTC33, THOC5, DYDC2, DYDC1, CD24, MRPL45, DCPS, UBE2M, PAMR1, CHMP2A, TIFAB, SMN2, SMN1, CCAR2, C8orf58, TSLIG1, VTI1B,
RBBP4, GOLGA6B, UCP2, CDK5RAP3, CWC25, IMMP2L, HCN2, DCANP1, SLC9B1, ID3, TPM1, RPS20, AGPS, RBMX, MRTO4, EMC1, AKR1E2, NOLC1, MPV17, TCAIM, SHCBP1L, RPLP0, GCN1, MTMR2, EFCAB6,
PIPOX, LRRC8B, PCBP1, TAF9, RAD17, GTPBP8, AK6, TTI1, RPRD1B, PDE12, MCCD1, SLC39A1, CRTC2, ANKRD39
